# internalization

Organism: Homo sapiens
Source: Harmonizome dataset GeneRIF Biological Term Annotations
Set type: biological term
Association: gene-biological term associations from literature-supported statements describing functions of genes
Measurement: association by literature curation

Genes (436):
AAK1 ABCA1 ABCB11 ABCC9 ABL1 ACTA1 ACTC1 ADAMTS4 ADAMTS5 ADAP1 ADCYAP1 ADORA3 ADRA1A ADRA1B ADRB1 ADRB2 AGTR1 AGTR2 AJAP1 AKAP5 AKT1 ALB ANGPT1 ANGPT2 ANKFY1
ANTXR1 ANTXR2 ANXA1 ANXA2 ANXA5 AP2B1 AP2M1 APC APLN APLNR APLP1 APP AQP4 ARF5 ARF6 ARR3 ARRB1 ARRB2 ARRDC3 ATP1A1 ATP2B4 ATP7A B2M BDKRB1 BDKRB2
BDNF BICD1 BMPR1A C5AR1 CACNA1E CALCRL CALY CAMP CAV1 CAVIN1 CBL CCR2 CCR5 CD14 CD209 CD244 CD33 CD36 CD3D CD4 CD44 CD46 CD63 CD79B CD81
CDC42 CDH1 CDH2 CDH5 CDK2 CFTR CHMP3 CHRFAM7A CHRM1 CHRM4 CLDN1 CLEC4C CLEC4D CLEC4G CLTA CLTC CNR1 CNR2 COL17A1 COMMD1 CR1 CRH CRHR1 CRP CSF1R
CTNNB1 CTNNBIP1 CTNND1 CTTN CXADR CXCL11 CXCL12 CXCL8 CXCR1 CXCR2 CXCR3 CXCR4 CYSLTR1 CYTH1 CYTH2 DAB1 DAB2 DAB2IP DCN DEFB103B DKK1 DKK3 DLG2 DLG4 DNM2
DRD1 DRD2 DRD3 DRD4 DSG2 DSG3 DYRK3 EDNRA EEA1 EFNA1 EFNB1 EGF EGFR ENG EPCAM EPN1 EPOR EPS15 ERBB2 EZR F11R F2 F2R F2RL1 F7
F8 FAS FCAMR FCGR1A FCGR2A FCGR2B FCGR3A FCGRT FDPS FFAR4 FGA FGF10 FGF2 FGF7 FGFR1 FGFR2 FGFR3 FLNA FLOT1 FLOT2 FLT1 FN1 FOLH1 FSHR FZD2
GABBR2 GABRG2 GCGR GGA1 GGA2 GGA3 GHRL GHSR GIPC1 GIT1 GIT2 GJA1 GNAQ GPR55 GRB2 GRK1 GRK2 GRK4 GRK5 GRM1 GRM4 HAMP HCAR2 HGF HLA-C
HRH2 HSPA5 HSPA8 HSPG2 HTR2A HTR3A HTR4 IFNAR1 IFNG IFNGR1 IFNGR2 IGF1 IGF1R IGFBP3 IL1R1 IL33R IL4R IL6ST ILK INS INSR IQGAP1 IQSEC1 IRF3 ITGA1
ITGA5 ITGAL ITGAM ITGAV ITGB1 ITGB2 ITGB3 ITGB4 ITSN1 JAK2 KCNA5 KCNH2 KCNJ2 KCNJ8 KCNN4 KDR KIT L1CAM LAMC2 LAT LCN1 LCN2 LDLR LDLRAP1 LGALS1
LGALS3 LGR5 LHCGR LMBR1L LPAR1 LRP1 LRP6 LRPAP1 LTB4R LY75 MAP2K1 MAPK1 MAPK14 MAPK3 MAPK8 MC1R MC2R MC5R MELTF MET MGAT5 MIR762 MLNR MMP14 MMP2
MMP9 MPL MRC2 MRGPRX2 MS4A1 MSN MSR1 MTNR1A MTNR1B MUC1 MUC17 MVP MYD88 MYH9 MYLIP MYLK NCF4 NECTIN1 NEWENTRY NFKB1 NHERF1 NOD1 NPC1L1 NPR1 NPY1R
NPY2R NR1H3 NRP1 NTRK2 NUCLEOLIN NUMB OCLN OCRL OLR1 OPRD1 OPRK1 OPRL1 OR3A1 P2RX7 P2RY1 P2RY11 P2RY12 PANX1 PCSK9 PDE4A PDGFA PERP PHB1 PI4KA PI4KB
PICALM PIGR PIK3C2A PIK3CA PIK3CG PIP5K1A PIP5K1C PLAU PLAUR PLD1 PLD2 PLVAP PRKACA PRKCA PRKCE PRL PRLR PSMA7 PTCH1 PTGER4 PTGIR PTH1R PTPN11 PTPN5 RAB5A
RABGEF1 RAC1 RAMP2 RAMP3 RELN RGS9 RHOA RIN1 RIT2 RNASE3 RNASE7 RNF115 ROR1 RPSA RSPO1 S100A10 S100B S1PR1 SCARB1 SCARB2 SCNN1D SELE SELL SELP SELPLG
SERPINE2 SFRP4 SH3BP4 SHH SLC12A2 SLC1A1 SLC1A2 SLC22A11 SLC2A4 SLC31A1 SLC40A1 SLC6A3 SLC9A3 SLCO1A2 SLCO2B1 SMAD2 SNCA SNX5 SRC SSTR2 ST13 STAB1 STIM1 SYK TACR1
TBP TBXA2R TEK TFAP2A TFPI2 TFRC TGFB1 TGFBR2 TGFBR3 THOP1 TIMP2 TLR2 TLR4 TNC TNF TNFRSF10B TNFRSF1A TNFRSF1B TP53 TRHR TRPV1 TSHR TXNIP TYK2 UBE2D2
VAV2 VEGFA VIPR1 VNN1 VPS35 VTN WNT3 WNT5A XRCC6 ZFYVE9 ZNF143
